Disease: PrP systemic amyloidosis
Species: Homo sapiens
Database: GenCC gene-disease validity submissions
Identifier: MONDO:0018339

Genes (1):
- PRNP (prion protein (Kanno blood group)): supportive (autosomal dominant, Orphanet) PMID:24224623
